# H4K20me1_astrocyte_hg19_1 (part 1 of 2)

Organism: Homo sapiens
Source: Harmonizome dataset ENCODE Histone Modification Site Profiles
Set type: histone modification site profile
Association: gene-histone modification site profile associations by modification of histone near gene in cell line
Measurement: histone DNA-binding by ChIP-seq

Genes (3280):
A4GALT, AARS1, AARSD1, AASS, ABCA11P, ABCA15P, ABCA7, ABCB6, ABCC4, ABHD11, ABHD12, ABHD14A, ABHD14A-ACY1, ABHD14B, ABHD15, ABHD18, ABHD4, ABHD8, ABRAXAS2, ABT1, ABTB3, ACAA2, ACACA, ACAD11, ACADM,
ACADVL, ACAT1, ACBD4, ACE, ACER2, ACER3, ACO2, ACOXL, ACP1, ACP2, ACP4, ACSF2, ACSL6, ACSS2, ACTA2, ACTC1, ACTL6A, ACTR1B, ACTR3B, ACTR8, ACVR1, ACVR1C, ACVR2B, ACY1, ADA,
ADAMTS15, ADAMTS7, ADAMTS8, ADAMTS9-AS2, ADAMTSL1, ADAMTSL2, ADAP1, ADCK2, ADCK5, ADCY1, ADCY4, ADCY6, ADCY8, ADCYAP1, ADGRL1, ADHFE1, ADI1, ADRB2, AGFG2, AGGF1, AGK, AGO1, AGTPBP1, AHI1, AHI1-DT,
AHSA1, AIF1L, AIP, AJUBA, AKIP1, AKR1B1, AKTIP, ALCAM, ALDH1A2, ALDH3A2, ALDH9A1, ALDOA, ALDOC, ALK, ALKBH1, ALKBH4, ALKBH8, ALOXE3, ALX1, AMER2, AMMECR1L, AMPH, AMZ1, ANAPC13, ANAPC16,
ANGPTL4, ANK1, ANKAR, ANKDD1A, ANKFY1, ANKHD1, ANKHD1-EIF4EBP3, ANKRA2, ANKRD18DP, ANKRD29, ANKRD34C, ANKRD35, ANKRD37, ANKRD39, ANKRD44, ANKRD49, ANKRD54, ANKRD6, ANKRD63, ANKRD9, ANKS1B, ANKZF1, ANXA2P1, ANXA4, AOC2,
AOX1, AP1G1, AP1S3, AP3B2, AP4M1, APBA3, APBB3, APCDD1L, APEX1, APLN, APLP1, APOE, APOO, APPL1, APPL2, APRT, AQR, AR, ARC, ARF5, ARFGAP1, ARFRP1, ARGFXP2, ARHGAP29, ARHGAP33,
ARHGAP45, ARHGAP6, ARHGAP8, ARHGDIG, ARHGEF16, ARHGEF28, ARIH2, ARIH2OS, ARL1, ARL4A, ARL4D, ARL5B, ARMC5, ARMCX6, ARPC5, ARRDC2, ARSA, ARTN, ARV1, ARVCF, ASB16-AS1, ASCC1, ASCC2, ASF1A, ASGR2,
ASL, ASPHD1, ASTN1, ATAD2, ATAD3B, ATAD5, ATE1, ATF1, ATF4, ATF7IP2, ATG16L2, ATG4D, ATG7, ATG9A, ATMIN, ATP12A, ATP13A1, ATP1A3, ATP1B1, ATP2B1, ATP5IF1, ATP5MC1, ATP5ME, ATP5MGL, ATP5PB,
ATP5PD, ATP5PF, ATP6AP2, ATP6V0A1, ATP6V0B, ATP6V0C, ATP6V0E1, ATP6V1C2, ATP7A, ATP8A2, ATP9B, ATPAF1, ATPAF2, ATRAID, ATXN7L3, AURKA, AVIL, AVL9, AVPR2, AZI2, AZIN2, B3GALT4, B3GALT5, B3GAT1, B3GAT2,
B4GALNT3, B4GALNT4, B4GALT3, B4GALT6, BAALC, BAALC-AS2, BACE1, BAIAP3, BAK1, BANF1, BARX2, BAX, BBS7, BBS9, BCAT2, BCCIP, BCKDK, BCL7B, BCL7C, BCL9L, BCLAF3, BCORL1, BCRP2, BDNF, BEAN1,
BEND3, BEX3, BHLHE22, BHLHE23, BHLHE41, BICD1, BICDL1, BIVM-ERCC5, BLMH, BMERB1, BMF, BMI1, BMP1, BMP3, BMS1, BORCS8, BORCS8-MEF2B, BRCC3, BRD3OS, BRF1, BRF2, BRI3BP, BRICD5, BRINP1, BRMS1L,
BRWD1, BRWD1-AS1, BSPRY, BST1, BSX, BTD, BTF3L4, BTN2A1, BTN2A3P, BUB1B, C11ORF48, C11orf68, C11orf71, C15orf62, C16orf86, C17orf58, C18orf32, C19orf47, C19orf53, C19orf73, C1orf174, C1orf53, C1QC, C1QTNF12, C1QTNF4,
C1RL, C1RL-AS1, C20orf203, C20orf204, C20orf96, C22orf23, C2CD4A, C2CD4D, C2orf15, C2orf68, C3orf49, C3orf70, C3orf80, C6orf163, C8orf33, C9orf43, C9orf72, CA12, CA5B, CA7, CABIN1, CABP7, CACNA2D2, CACNB4, CACNG2,
CACTIN, CACTIN-AS1, CADM4, CADPS2, CALB2, CALCB, CALCOCO2, CALY, CAMK1, CAMK4, CAMKK1, CAMKV, CAMLG, CAPN1, CAPN7, CAPZA1, CARMIL3, CARNS1, CARTPT, CASKIN1, CASP9, CASTOR3P, CATSPERQ, CATSPERZ, CAV2,
CAVIN4, CBFA2T2, CBS, CBX2, CBX5, CBX7, CBX8, CBY2, CC2D1B, CCAR1, CCDC106, CCDC116, CCDC117, CCDC122, CCDC126, CCDC149, CCDC174, CCDC183, CCDC24, CCDC59, CCDC66, CCDC71, CCDC71L, CCDC85B, CCDC86,
CCDC88C, CCL2, CCNB1IP1, CCND3, CCNDBP1, CCNF, CCNI2, CCNYL1, CCSAP, CCT6A2P, CCT6A3P, CD24, CD300A, CD320, CD38, CD58, CD63, CD9, CDC20B, CDC25B, CDC42SE1, CDC6, CDCA2, CDCA3, CDCA5,
CDCA7, CDHR4, CDIPT, CDK10, CDK19, CDK5R2, CDK5RAP1, CDKL1, CDKN1B, CDKN2B-AS1, CDKN2C, CDKN2D, CDNF, CDON, CDR2L, CDS1, CDS2, CDT1, CEACAM1, CEBPD, CELF6, CELSR3, CENPE, CENPI, CENPL,
CENPW, CEP104, CEP112, CEP120, CEP131, CEP135, CEP152, CEP19, CEP20, CEP295, CEP43, CEP63, CEP76, CEP78, CEP83, CEP85, CES2, CFAP36, CFAP90, CFDP1, CFL2, CFLAR-AS1, CHAC1, CHAD, CHAT,
CHCHD2, CHD4, CHD8, CHEK2, CHKB, CHKB-CPT1B, CHM, CHMP1A, CHMP1B, CHMP6, CHPT1, CHRDL2, CHRNA3, CHRNE, CHST1, CHST13, CHSY3, CHTF8, CIAO1, CIAO2B, CIB1, CIBAR1, CIBAR1-DT, CIDEA, CIDECP1,
CIITA, CILK1, CILP, CIMIP2C, CIP2A, CIROZ, CISD1, CITED1, CITED4, CKAP2, CLCN5, CLCN7, CLDN11, CLDN3, CLIC6, CLIP1, CLK2, CLMB, CLPS, CLSTN2, CLU, CMC2, CMC4, CMPK1, CMTM1,
CMTM8, CMTR2, CNGA3, CNIH2, CNNM1, CNOT10, CNOT12, CNPY2, CNPY4, CNST, CNTLN, CNTN2, CNTROB, COA4, COA5, COCH, COG1, COG5, COG7, COG8, COL15A1, COL21A1, COL23A1, COL2A1, COL4A5,
COL5A3, COL6A4P1, COLGALT1, COMMD10, COMMD3, COMMD3-BMI1, COMMD8, COPG2, COPRS, COPS2, COQ4, CORIN, CORO1A, CORO2A, COX10, COX5A, COX5B, COX6B1, COX6B2, COX7A1, COX7C, CPE, CPLX1, CPLX2, CPLX3,
CPN2, CPNE3, CPNE5, CPSF7, CPT1A, CPT1B, CPT2, CPTP, CRACDL, CRAMP1, CREG2, CRELD1, CRH, CRIPAK, CRIPT, CRLF1, CRLF3, CROCCP3, CRYBG1, CRYM, CSF2RA, CSGALNACT1, CSKMT, CSPP1, CSRP3,
CSTF1, CTH, CTNND2, CTR9, CTSH, CUL2, CWC15, CWC25, CX3CL1, CXADR, CXCL1, CXorf58, CXXC1, CYB561A3, CYB561D1, CYB561D2, CYB5D1, CYB5R1, CYCSP52, CYP27B1, CYP2U1, CYS1, CYTOR, CYYR1, DACH1,
DACH2, DACT3, DAGLB, DALRD3, DARS2, DAZAP2, DBNDD1, DBNDD2, DBR1, DBX1, DCAF11, DCAF15, DCAKD, DCC, DCLRE1C, DCTN6, DCTPP1, DCXR, DDA1, DDAH2, DDB2, DDIT4, DDRGK1, DDX19A, DDX21,
DDX27, DDX52, DDX55, DECR2, DEDD2, DENND2B, DEPDC5, DESI1, DFFB, DGCR6L, DGKE, DGKG, DGUOK, DHDDS, DHFR, DHPS, DHRS11, DHRS4, DHRS4-AS1, DHX35, DHX37, DHX40, DHX8, DIPK1A, DIPK1B,
DIS3L, DISC1, DISP2, DISP3, DIXDC1, DKFZP434J0226, DKK2, DLEU2, DLG4, DLL1, DLL4, DLX3, DLX4, DMAC2L, DMC1, DMRT3, DNA2, DNAH10, DNAH3, DNAI7, DNAJA1, DNAJA3, DNAJB11, DNAJB5, DNAJB9,
DNAJC11, DNAJC16, DNAJC4, DNAJC8, DND1, DNM3, DNMT3B, DNPEP, DNTTIP1, DOCK1, DOCK3, DOK1, DOK5, DOK6, DOP1B, DORIP1, DPAGT1, DPH1, DPH2, DPP3, DPP8, DPP9, DPY19L3, DPYD, DPYSL2,
DPYSL5, DQX1, DRAP1, DRAXIN, DRD2, DRG1, DSCC1, DSTYK, DUS1L, DUS2, DUS3L, DUS4L, DUSP11, DUSP12, DUSP18, DXO, DYNC2I1, DZANK1, DZIP3, E2F1, E2F2, E2F5, EAF1, EAPP, EBF1,
EBF2, EBF3, ECD, ECEL1P2, ECHS1, ECI2, ECSIT, ECT2, EDN2, EEF1DP3, EEF1E1, EEF1E1-BLOC1S5, EEPD1, EFCC1, EFL1, EFNA4, EFNB3, EHD2, EID1, EID2, EID2B, EIF1AD, EIF1AY, EIF1B, EIF2AK1,
EIF2AK2, EIF2B3, EIF4ENIF1, EIF5A2, EIF6, ELAC1, ELAC2, ELAVL3, ELMOD1, ELOVL2, ELOVL7, EMC3, EMC9, EME1, EME2, EMID1, EML6, EMP3, EMSY, EMX2, EMX2OS, EN1, ENDOV, ENGASE, ENKD1,
ENTPD3, ENTREP1, ENTREP2, ENTREP3, EOLA1, EOLA2, EOMES, EPB41L5, EPHA10, EPHB3, EPHB6, EPHX1, EPN1, EPS8L2, ERCC2, ERCC4, ERCC8, ERI1, ERLN, ERMAP, ERO1B, ERV3-1, ERVK13-1, ESCO1, ESPN,
ESPNP, ESRRA, ESYT1, ESYT2, ETFRF1, ETHE1, EVA1A, EVI2A, EXO1, EXO5, EXOC3L4, EXOSC4, EXOSC7, EXTL2, EYA4, FAABTP, FAHD1, FAHD2A, FAM107A, FAM117A, FAM131A, FAM131C, FAM133A, FAM149A, FAM149B1,
FAM168B, FAM181B, FAM194C, FAM220A, FAM222A, FAM222B, FAM229B, FAM241A, FAM241B, FAM24A, FAM24B, FAM24B-CUZD1, FAM3A, FAM78A, FANCD2, FANCM, FARSA, FAS, FAXDC2, FBRS, FBXL19, FBXL2, FBXL20, FBXL6, FBXO2,
FBXO32, FBXO44, FBXO45, FBXO46, FDPS, FEZ2, FGD3, FGF11, FGF3, FGF5, FGF9, FGFR2, FGFR4, FHOD3, FIBCD1, FIZ1, FJX1, FKBP15, FKBP1AP1, FKBP3, FKRP, FLJ13224, FLJ16779, FLJ45079, FLVCR1,
FLVCR1-DT, FLVCR2, FLYWCH1, FLYWCH2, FN3KRP, FNBP1, FNDC1, FNDC11, FNDC4, FOS, FOXB1, FOXB2, FOXD3, FOXF2, FOXL2, FOXL2NB, FOXO4, FOXP2, FRG1BP, FRMD8, FRMPD1, FRRS1L, FSCN3, FXN, FXYD5,
FXYD7, FYTTD1, GAA, GAB3, GABBR2, GABPA, GABRD, GABRQ, GAD2, GADD45B, GADD45G, GAL, GAL3ST4, GALE, GALK2, GALNT12, GALNT17, GANAB, GARIN1A, GARIN2, GARIN5A, GARIN5B, GATC, GBE1, GBX2,
GCAT, GCDH, GCH1, GCNT4, GDAP1, GDAP1L1, GDF15, GDF5, GDPD2, GEMIN5, GEN1, GET1, GET3, GFER, GFI1B, GFM1, GFM2, GFOD3P, GFUS, GGA3, GGH, GGT1, GGTA1P, GHITM, GHR,
GHRLOS, GID4, GINS4, GIPC1, GJA3, GJA9, GJA9-MYCBP, GLDC, GLE1, GLIS2, GLTPD2, GLYR1, GMCL1, GMIP, GMNN, GNAO1-AS1, GNAT1, GNAZ, GNG10, GNG7, GNG8, GNPDA1, GNPTAB, GNRH1, GOLGA2,
GOLGA7B, GOLGA8A, GOLGA8B, GOLPH3L, GON7, GORAB, GOSR1, GP1BB, GPAA1, GPAT3, GPATCH1, GPATCH11, GPATCH3, GPC2, GPD1, GPD1L, GPD2, GPHRB, GPR101, GPR107, GPR137C, GPR157, GPR180, GPR183, GPR4,
GPR62, GPR63, GPR83, GPRASP1, GPRC5A, GPSM2, GPT, GRIA2, GRID1, GRIK1, GRIK1-AS2, GRIK2, GRIK5, GRIN3B, GRM8, GRN, GRTP1, GRWD1, GSC, GSG1L, GSTK1, GSTM3, GSTZ1, GSX1, GSX2,
GTF2F1, GTPBP6, GUCY1A2, GUCY1B2, GUSB, GZMM, H1-0, H1-2, H1-5, H2AC11, H2AC12, H2AC15, H2AC16, H2AC17, H2AC18, H2AC20, H2AC21, H2AC25, H2AC4, H2AC6, H2AC7, H2AC8, H2AJ, H2AX, H2BC10,
H2BC11, H2BC12, H2BC15, H2BC17, H2BC18, H2BC20P, H2BC21, H2BC26, H2BC4, H2BC5, H2BC8, H2BC9, H3C10, H3C12, H3C2, H3C3, H3C4, H3C6, H3C7, H3C8, H4C11, H4C12, H4C16, H4C2, H4C5,
H4C8, HABP4, HACE1, HACL1, HACL2, HAGH, HAPLN3, HASPIN, HAUS6, HCFC1R1, HCG25, HCN3, HDAC1, HDGFL2, HDHD3, HDIP1, HEATR5A, HEATR5B, HEBP1, HECTD3, HECW1, HECW2, HELT, HERC3, HERC5,
HES1, HES2, HES6, HES7, HEXD, HEY1, HEY2, HHIP, HHIPL2, HIC1, HIC2, HIKESHI, HINFP, HINT1, HINT2, HK2, HLA-H, HLA-L, HLTF, HMBS, HMG20B, HMGB1, HMGN2, HMGN4, HNRNPA1,
HNRNPA1P10, HNRNPK, HNRNPUL2, HNRNPUL2-BSCL2, HOMER2, HOOK2, HOTAIR, HOXA5, HOXA7, HOXB13, HOXC12, HOXC9, HOXD3, HPCAL4, HPRT1, HPS1, HPSE2, HRK, HS3ST6, HS6ST3, HSCB, HSD17B1, HSD3B7, HSDL2, HSPA14,
HSPA2, HTR7P1, HTRA2, HTRA4, HUNK, HYAL2, HYAL3, IARS2, IBTK, ICAM5, ICOSLG, ID1, ID2, IDH3B, IER3, IER5L, IFI35, IFI6, IFIT5, IFITM10, IFRD2, IFT122, IFT140, IGFBP3, IGFLR1,
IGSF21, IGSF3, IHH, IKBKG, IL10RB, IL11, IL12A, IL20RB, IL6, IL6R, IL7, ILDR2, ILF2, IMPA2, INAFM1, INCENP, ING2, ING3, INHBB, INIP, INKA1, INPP1, INPP5E, INPP5J, INSM2,
INSR, INSRR, INTS1, INTS11, INTS15, INTS3, INTS4, INTS5, IPMK, IQCB1, IQCE, IQCN, IQSEC1, IRF5, IRF9, IRX5, ISLR2, ISOC1, ISOC2, ISY1, ISY1-RAB43, ITGAE, ITGB1BP2, ITGB2, JAG2,
JCAD, JPH3, JPT1, JPT2, JUNB, KARS1, KAT14, KAT2B, KAT5, KAT7, KAT8, KATNB1, KAZALD1, KBTBD4, KCNA1, KCNA7, KCNC1, KCND3, KCNH2, KCNH6, KCNH7, KCNJ18, KCNJ2, KCNJ5, KCNK10,
KCNK12, KCNK13, KCNK15, KCNK4, KCNK6, KCNQ4, KCTD12, KCTD13, KCTD2, KCTD3, KCTD5, KDF1, KDM4D, KDM5D, KDM6B, KIAA0513, KIAA0825, KIF12, KIF17, KIF20B, KIF21B, KIF22, KIF23, KIFC2, KIRREL3,
KISS1, KL, KLF4, KLHDC3, KLHDC4, KLHL20, KLHL22, KLHL23, KLHL28, KLHL35, KLHL40, KMT5C, KNL1, KPNA2, KPNA5, KRABD3, KRABD5, KRAS, KREMEN1, KRI1, KRTCAP3, KXD1, L2HGDH, L3MBTL2, LACC1,
LACTB, LAD1, LAMA3, LAMC3, LAMTOR4, LAMTOR5, LAPTM5, LARP1B, LARP4, LCNL1, LEF1, LENG8, LEPROTL1, LGALSL, LGI3, LGR5, LHX6, LHX9, LIG1, LIMCH1, LIMK1, LIMK2, LIN28A, LIN37, LIN7B,
LINC00114, LINC00115, LINC00229, LINC00235, LINC00311, LINC00323, LINC00324, LINC00515, LINC00852, LINC01587, LINC02716, LINC02817, LINC02909, LINGO1, LIPT1, LIX1L, LMF2, LMO1, LMOD1, LMTK3, LNPK, LOC100128288, LOC100128398, LOC100128531, LOC100129027,
LOC100131655, LOC100131691, LOC100132111, LOC100132356, LOC100133091, LOC100133286, LOC100288181, LOC100294362, LOC100379224, LOC100499489, LOC100505666, LOC100506083, LOC100506136, LOC100506314, LOC100506469, LOC100506548, LOC100507156, LOC100507373, LOC100507564, LOC100652768, LOC150776, LOC153684, LOC220729, LOC283731, LOC283922,
LOC284009, LOC284023, LOC285074, LOC339874, LOC344967, LOC399815, LOC400927, LOC401463, LOC439994, LOC440700, LOC641367, LOC642236, LOC643923, LOC646471, LOC648987, LOC652276, LOC653160, LOC653486, LOC653513, LOC729506, LOC729911, LOC730101, LONRF2, LPAR3, LRATD1,
LRFN2, LRFN3, LRP10, LRP2, LRP3, LRRC10B, LRRC14, LRRC24, LRRC46, LRRC49, LRRC70, LRRC75A, LRRC75B, LRRN4CL, LRSAM1, LRWD1, LSM5, LTBP1, LTK, LTN1, LURAP1, LVRN, LXN, LYPLA2, LYSET,
LYST, LZTS3, MAB21L1, MAB21L2, MACF1, MAD2L2, MAFG, MAFG-AS1, MAFK, MAGOH, MAGT1, MAK, MAMDC4, MAN1A1, MAN1C1, MAN2A2, MAN2B1, MAN2C1, MANBA, MAP1S, MAP3K10, MAP3K21, MAP3K8, MAP7, MAPK15,
MAPK4, MAPK8IP2, MAPK9, MAPRE2, MARK1, MAST1, MATN1, MBD4, MBOAT1, MBOAT7, MBTD1, MCAT, MCCC1, MCEE, MCHR1, MCIDAS, MCM10, MCM4, MCM7, MCM9, MCOLN1, MCOLN2, MCOLN3, MDFIC, MEA1,
MEAF6, MECOM, MED1, MED16, MED21, MED29, MED30, MEF2B, MEGF10, MEGF11, MEGF6, MEOX2, METTL16, METTL25, METTL2B, METTL4, METTL6, MFN1, MFSD2B, MFSD8, MGARP, MIA3, MICU2, MID1IP1, MID2,
MIDN, MIEF2, MIEN1, MIGA1, MIGA2, MIR106B, MIR1179, MIR1225, MIR1237, MIR1238, MIR124-1, MIR1247, MIR1248, MIR1257, MIR125B2, MIR128-1, MIR1286, MIR129-1, MIR129-2, MIR1304, MIR132, MIR1324, MIR133A1, MIR148A, MIR153-1,
MIR1537, MIR1539, MIR186, MIR191, MIR1910, MIR1913, MIR21, MIR210, MIR210HG, MIR212, MIR22, MIR2276, MIR2278, MIR23A, MIR23AHG, MIR24-2, MIR25, MIR2682, MIR26B, MIR27A, MIR30E, MIR3130-1, MIR3130-2, MIR3131, MIR3136,
MIR3143, MIR3146, MIR3150A, MIR3150B, MIR3158-1, MIR3158-2, MIR3177, MIR3183, MIR3187, MIR3189, MIR3190, MIR3191, MIR3192, MIR3193, MIR320E, MIR340, MIR3615, MIR3653, MIR3656, MIR3659, MIR365A, MIR365B, MIR3663, MIR3665, MIR3909,
MIR3916, MIR3925, MIR3926-1, MIR3926-2, MIR3928, MIR3939, MIR3944, MIR424, MIR425, MIR4254, MIR4257, MIR4292, MIR4296, MIR4302, MIR4305, MIR4312, MIR4322, MIR4426, MIR4458, MIR4476, MIR4488, MIR449A, MIR449B, MIR449C, MIR4517,
MIR4521, MIR4530, MIR4531, MIR454, MIR4633, MIR4638, MIR4644, MIR4649, MIR4655, MIR4657, MIR4658, MIR4663, MIR4667, MIR4677, MIR4687, MIR4691, MIR4703, MIR4712, MIR4721, MIR4725, MIR4727, MIR4728, MIR4730, MIR4742, MIR4744,
MIR4745, MIR4746, MIR4755, MIR4787, MIR503, MIR504, MIR548AD, MIR548J, MIR550A1, MIR550B1, MIR553, MIR555, MIR561, MIR570, MIR578, MIR623, MIR634, MIR643, MIR658, MIR663A, MIR671, MIR744, MIR762, MIR769, MIR877
